Relations of Homo sapiens POTEA in curated interaction databases, through Pathway Commons

POTEA interacts with POTEG (BioGRID) [PMID 33961781]; PTPRD (BioGRID) [PMID 33961781]; RNF123 (BioGRID) [PMID 29676528]; TFRC (IntAct/BioGRID) [PMID 30021884]; VPS9D1 (BioGRID) [PMID 33961781].